GO term: tRNA 5-taurinomethyluridine synthase activity
Species: Canis lupus familiaris
Database: Gene Ontology annotations
Description: Catalysis of the reaction: 5,10-methylenetetrahydrofolate + taurine + GTP + H2O + uridine34 in tRNA + A = 7,8-dihydrofolate + GDP + phosphate + 5-taurinomethyluridine34 in tRNA + H+ + AH2.
Identifier: GO:0160236
Parent terms: is a transferase activity; is a catalytic activity, acting on a tRNA
Aspect: molecular function
Evidence codes: IEA electronic annotation

Genes annotated directly (1):
- GTPBP3 (GTP binding protein 3, mitochondrial): contributes to, IEA
